Charcot-Marie-Tooth disease type 2A2B
Xenopus laevis, Alliance of Genome Resources disease annotations

A Charcot-Marie-Tooth disease type 2 characterized by onset of peripheral neuropathy in the first years of life that has material basis in homozygous or compound heterozygous mutation in the MFN2 gene on chromosome 1p36.22.

Identifier: DOID:0111557
Synonyms: AR-CMT2, Ouvrier type; autosomal recessive Charcot-Marie-Tooth disease, Ouvrier type; axonal Charcot-Marie-Tooth disease, autosomal recessive, type 2A2B; axonal Charcot-Marie-Tooth disease, type 2A2B; CHARCOT-MARIE-TOOTH DISEASE, AXONAL, AUTOSOMAL RECESSIVE, TYPE 2A2B; CMT2A2B
Parent terms: is a autosomal recessive disease; is a Charcot-Marie-Tooth Disease Type 2A2
Evidence codes: IEA electronic annotation

Associated genes (2):
- mfn2.L (mitofusin 2 L homeolog): implicated via orthology, IEA based on MFN2 (Hsa)
- mfn2.S (mitofusin 2 S homeolog): implicated via orthology, IEA based on MFN2 (Hsa)
